Organism: Homo sapiens
Source: miEAA, miRWalk GO mature

microRNAs (24):
- hsa-miR-375-3p
- hsa-miR-513a-3p
- hsa-miR-138-5p
- hsa-miR-17-3p
- hsa-miR-30c-5p
- hsa-miR-30a-5p
- hsa-miR-301a-3p
- hsa-miR-204-5p
- hsa-miR-335-5p
- hsa-miR-155-5p
- hsa-miR-18a-3p
- hsa-miR-92a-3p
- hsa-miR-133a-3p
- hsa-miR-193b-3p
- hsa-miR-24-2-5p
- hsa-miR-124-3p
- hsa-miR-145-5p
- hsa-miR-181b-5p
- hsa-miR-505-3p
- hsa-miR-143-3p
- hsa-miR-25-3p
- hsa-miR-30b-5p
- hsa-miR-26b-5p
- hsa-miR-99a-5p

microRNA set: GO0000302 response to reactive oxygen species
